# malignant peripheral nerve sheath tumor

Organism: Rattus norvegicus
Source: Rat Genome Database disease ontology annotations
Evidence codes: ISO sequence orthology

Genes annotated directly (7):
- Ctnnb1 (catenin beta 1): ISO from ClinVar PMID:15579438
- Kdm4b (lysine demethylase 4B): ISO PMID:21785329
- Nf1 (neurofibromin 1): ISO from ClinVar PMID:25240281
- Nras (NRAS proto-oncogene, GTPase): ISO from ClinVar PMID:10821536
- Pot1 (protection of telomeres 1): ISO from ClinVar PMID:25741868
- Suz12 (SUZ12 polycomb repressive complex 2 subunit): ISO from ClinVar PMID:25119042
- Tp53 (tumor protein p53): ISO from ClinVar PMID:11285227

Identifier: DOID:5940
Synonyms: malignant neoplasm of the peripheral nerve sheath; malignant peripheral nerve sheath tumors
Parent terms: is a peripheral nerve sheath neoplasm; is a peripheral nerve schwannoma
